# ribose 1-dehydrogenase (NADP+) activity

Organism: Gallus gallus
Source: Gene Ontology annotations
Aspect: molecular function
Evidence codes: IEA electronic annotation

Catalysis of the reaction: H2O + NADP+ + ribofuranose = D-ribonate + 2 H+ + NADPH.

Genes annotated directly (1):
- DHDH (dihydrodiol dehydrogenase): enables, IEA

Identifier: GO:0050259
Parent terms: is a oxidoreductase activity, acting on the CH-OH group of donors, NAD or NADP as acceptor
